GO term: regulation of transport
Species: Homo sapiens
Database: Gene Ontology annotations
Description: Any process that modulates the frequency, rate or extent of the directed movement of substances (such as macromolecules, small molecules, ions) into, out of or within a cell, or between cells, by means of some agent such as a transporter or pore.
Identifier: GO:0051049
Parent terms: is a regulation of localization
Regulates: regulates transport
Child terms with annotated genes: regulation of phosphate transport (6); regulation of endocytosis (301); regulation of nucleobase-containing compound transport (18); regulation of lipid transport (152); regulation of intracellular transport (245); regulation of organic acid transport (62); regulation of transmembrane transport (393); regulation of monoatomic ion transport (382); regulation of secretion (577); positive regulation of transport (813); negative regulation of transport (422); regulation of protein transport (389); regulation of neurotransmitter transport (97); regulation of norepinephrine uptake (2); regulation of amine transport (66); regulation of vesicle-mediated transport (401); regulation of peptide transport (195); regulation of transepithelial transport (4); regulation of transport across blood-brain barrier (1); regulation of mitochondrial outer membrane permeabilization involved in apoptotic signaling pathway (19); regulation of synaptic vesicle transport (5); regulation of melanosome transport (1); regulation of synaptic vesicle recycling (28); regulation of renal water transport (1)
Aspect: biological process
Further genes annotated only to more specific terms: 1518
Evidence codes: IDA direct assay; IEA electronic annotation

Genes annotated directly (1):
- LEPR (leptin receptor): involved in, IDA (has input LEP; regulates transport across blood-brain barrier) PMID:20977476

Genes annotated directly: involved in, IEA (20):
- GSG1L (GSG1 like)
- PINK1 (PTEN induced kinase 1)
- P2RX7 (purinergic receptor P2X 7)
- INPP5K (inositol polyphosphate-5-phosphatase K)
- PPARG (peroxisome proliferator activated receptor gamma)
- EGF (epidermal growth factor)
- ITGB3 (integrin subunit beta 3)
- CRHR1 (corticotropin releasing hormone receptor 1)
- KISS1R (KISS1 receptor)
- BAK1 (BCL2 antagonist/killer 1)
- EIPR1 (EARP complex and GARP complex interacting protein 1)
- SPHK1 (sphingosine kinase 1)
- SPHK2 (sphingosine kinase 2)
- DRD4 (dopamine receptor D4)
- CHD7 (chromodomain helicase DNA binding protein 7)
- PCLO (piccolo presynaptic cytomatrix protein)
- KCNQ1 (potassium voltage-gated channel subfamily Q member 1)
- PRKCB (protein kinase C beta)
- VPS35 (VPS35 retromer complex component)
- STXBP4 (syntaxin binding protein 4)
